Organism: Mus musculus
Source: Mouse Genome Informatics, Mammalian Phenotype annotations of single-gene genotypes

Genes whose perturbation gives this phenotype (9):
- Elovl2 (ELOVL fatty acid elongase 2): Elovl2<em1Haml>/Elovl2<em1Haml> PMID:31943697
- Slc27a5 (solute carrier family 27 (fatty acid transporter), member 5): Slc27a5<tm1Asta>/Slc27a5<tm1Asta> PMID:16618416
- Fads2 (fatty acid desaturase 2): Fads2<tm1Wst>/Fads2<tm1Wst> PMID:19172737
- Sgms1 (sphingomyelin synthase 1): Sgms1<Gt(E201D11)Wrst>/Sgms1<Gt(E201D11)Wrst> PMID:27788151
- Arv1 (ARV1 homolog, fatty acid homeostasis modulator): Arv1<tm1.2Geno>/Arv1<tm1.2Geno> PMID:29491146
- Scd1 (stearoyl-Coenzyme A desaturase 1): Scd1<tm1Ntam>/Scd1<tm1Ntam> PMID:11533264
- Mfsd2a (MFSD2 lysolipid transporter A, lysophospholipid): Mfsd2a<tm1Dls>/Mfsd2a<tm1Dls> PMID:27008858
- Pla2g2d (phospholipase A2, group IID): Pla2g2d<tm1.1Mhg>/Pla2g2d<tm1.1Mhg> PMID:26392224
- Dgat2 (diacylglycerol O-acyltransferase 2): Dgat2<tm1Far>/Dgat2<tm1Far> PMID:14668353

Phenotype: decreased unsaturated fatty acids level
reduced concentration of unsaturated aliphatic monocarboxylic acids derived from or contained in esterified form in an animal or vegetable fat, oil or wax; unsaturated fatty acids commonly have a chain of 4 to 28 carbons which possess one or more double or triple bonds between carbon atoms
Identifier: MP:0005285
Synonyms: decreased unsaturated fatty acid level; lowered unsaturated fatty acid level; reduced unsaturated fatty acid level
Parent terms: is a decreased fatty acids level
